WW domain binding
Homo sapiens, Harmonizome dataset GO Molecular Function Annotations 2023

Interacting selectively and non-covalently with a WW domain of a protein, a small module composed of 40 amino acids and plays a role in mediating protein-protein interactions via proline-rich regions. (Gene Ontology, GO_0050699)

Link: http://amigo.geneontology.org/amigo/term/GO:0050699
Set type: molecular function
Association: gene-molecular function associations from curated gene annotations
Measurement: association by literature curation

Genes (21):
CDC25C DAZAP2 DDOST ENAH ENTREP3 KIF20B LITAF NDFIP1 NDFIP2 NFE2 PMEPA1 PRRG4 RAPGEF2 SCNN1A SCNN1B SCNN1G TNK2 TP63 TRAF4 WBP11 WBP2NL
